Gene set: Primary Sj??gren's syndrome
Species: Homo sapiens
Database: Enrichr library DisGeNET
Set type: genes associated with a disease
Resource: https://www.disgenet.org

Genes (150):
- ABCA7 (ATP binding cassette subfamily A member 7)
- ACACA (acetyl-CoA carboxylase alpha)
- ACSBG1 (acyl-CoA synthetase bubblegum family member 1)
- ADAM17 (ADAM metallopeptidase domain 17)
- AKR1C4 (aldo-keto reductase family 1 member C4)
- APOE (apolipoprotein E)
- AQP4 (aquaporin 4)
- ARHGAP45 (Rho GTPase activating protein 45)
- ATN1 (atrophin 1)
- BAK1 (BCL2 antagonist/killer 1)
- BMS1 (BMS1 ribosome biogenesis factor)
- C4A (complement C4A (Chido/Rodgers blood group))
- CCR9 (C-C motif chemokine receptor 9)
- CD14 (CD14 molecule)
- CD27 (CD27 molecule)
- CD276 (CD276 molecule)
- CD28 (CD28 molecule)
- CD68 (CD68 molecule)
- CD70 (CD70 molecule)
- CDR1 (cerebellar degeneration related 1)
- CHRM3 (cholinergic receptor muscarinic 3)
- CHUK (component of inhibitor of nuclear factor kappa B kinase complex)
- CR2 (complement C3d receptor 2)
- CTLA4 (cytotoxic T-lymphocyte associated protein 4)
- CX3CR1 (C-X3-C motif chemokine receptor 1)
- CXCL1 (C-X-C motif chemokine ligand 1)
- CXCL12 (C-X-C motif chemokine ligand 12)
- CXCL13 (C-X-C motif chemokine ligand 13)
- CXCR5 (C-X-C motif chemokine receptor 5)
- CYP21A1P (cytochrome P450 family 21 subfamily A member 1, pseudogene)
- CYP21A2 (cytochrome P450 family 21 subfamily A member 2)
- DEFB4A (defensin beta 4A)
- DEFB4B (defensin beta 4B)
- EDA (ectodysplasin A)
- EGFR (epidermal growth factor receptor)
- FAS (Fas cell surface death receptor)
- FASLG (Fas ligand)
- FCGR3B (Fc gamma receptor IIIb)
- FLT4 (fms related receptor tyrosine kinase 4)
- GTF2I (general transcription factor IIi)
- GZMA (granzyme A)
- HLA-A (major histocompatibility complex, class I, A)
- HLA-DPB1 (major histocompatibility complex, class II, DP beta 1)
- HLA-DQB1 (major histocompatibility complex, class II, DQ beta 1)
- HLA-DRB1 (major histocompatibility complex, class II, DR beta 1)
- HLA-DRB6 (major histocompatibility complex, class II, DR beta 6 (pseudogene))
- HLA-DRB9 (major histocompatibility complex, class II, DR beta 9 (pseudogene))
- HOTAIR (HOX transcript antisense RNA)
- HT (Hashimoto thyroiditis)
- ICA1 (islet cell autoantigen 1)
- ICAM1 (intercellular adhesion molecule 1)
- ID3 (inhibitor of DNA binding 3)
- IDO1 (indoleamine 2,3-dioxygenase 1)
- IFNA1 (interferon alpha 1)
- IFNA13 (interferon alpha 13)
- IFNG (interferon gamma)
- IGH (immunoglobulin heavy locus)
- IGHV3-69-1 (immunoglobulin heavy variable 3-69-1 (pseudogene))
- IGHV3OR16-7 (immunoglobulin heavy variable 3/OR16-7 (pseudogene))
- IKBKE (inhibitor of nuclear factor kappa B kinase subunit epsilon)
- IKZF1 (IKAROS family zinc finger 1)
- IL10 (interleukin 10)
- IL13 (interleukin 13)
- IL17A (interleukin 17A)
- IL17C (interleukin 17C)
- IL17D (interleukin 17D)
- IL18 (interleukin 18)
- IL21 (interleukin 21)
- IL21R (interleukin 21 receptor)
- IL22 (interleukin 22)
- IL22RA2 (interleukin 22 receptor subunit alpha 2)
- IL23A (interleukin 23 subunit alpha)
- IL23R (interleukin 23 receptor)
- IL2RA (interleukin 2 receptor subunit alpha)
- IL36A (interleukin 36 alpha)
- IL36R (interleukin 36 receptor)
- IL38 (interleukin 38)
- IL4 (interleukin 4)
- IL6 (interleukin 6)
- IL7 (interleukin 7)
- IRAK1 (interleukin 1 receptor associated kinase 1)
- IRF5 (interferon regulatory factor 5)
- ISG20 (interferon stimulated exonuclease gene 20)
- KRT19 (keratin 19)
- KRT20 (keratin 20)
- LILRA3 (leukocyte immunoglobulin like receptor A3)
- LINC01193 (long independently transcribed non-coding RNA 1193)
- LOC102723407 (immunoglobulin heavy variable 4-38-2-like)
- LTA (lymphotoxin alpha)
- LTB (lymphotoxin beta)
- MBL2 (mannose binding lectin 2)
- MIF (macrophage migration inhibitory factor)
- MIR155 (microRNA 155)
- MMP9 (matrix metallopeptidase 9)
- MS4A1 (membrane spanning 4-domains A1)
- MT-CO1 (mitochondrially encoded cytochrome c oxidase I)
- MT-CO2 (mitochondrially encoded cytochrome c oxidase II)
- NCR2 (natural cytotoxicity triggering receptor 2)
- NCR3 (natural cytotoxicity triggering receptor 3)
- NCR3LG1 (natural killer cell cytotoxicity receptor 3 ligand 1)
- NFKB1 (nuclear factor kappa B subunit 1)
- NFKBIA (NFKB inhibitor alpha)
- NGF (nerve growth factor)
- NTRK1 (neurotrophic receptor tyrosine kinase 1)
- ORM2 (orosomucoid 2)
- P2RX7 (purinergic receptor P2X 7)
- PDCD1 (programmed cell death 1)
- PLA2G1B (phospholipase A2 group IB)
- POU2F1 (POU class 2 homeobox 1)
- PRF1 (perforin 1)
- PSMB9 (proteasome 20S subunit beta 9)
- PTGS1 (prostaglandin-endoperoxide synthase 1)
- PTGS2 (prostaglandin-endoperoxide synthase 2)
- RAPH1 (Ras association (RalGDS/AF-6) and pleckstrin homology domains 1)
- RBM45 (RNA binding motif protein 45)
- REG1A (regenerating family member 1 alpha)
- RGS13 (regulator of G protein signaling 13)
- RIMS2 (regulating synaptic membrane exocytosis 2)
- RO60 (Ro60, Y RNA binding protein)
- RUNX1 (RUNX family transcription factor 1)
- RUNX1T1 (RUNX1 partner transcriptional co-repressor 1)
- SEC14L3 (SEC14 like lipid binding 3)
- SFTPD (surfactant protein D)
- SLC12A3 (solute carrier family 12 member 3)
- SLC22A1 (solute carrier family 22 member 1)
- SOAT1 (sterol O-acyltransferase 1)
- SOCS1 (suppressor of cytokine signaling 1)
- SPTAN1 (spectrin alpha, non-erythrocytic 1)
- SSB (small RNA binding exonuclease protection factor La)
- ST14 (ST14 transmembrane serine protease matriptase)
- STAT1 (signal transducer and activator of transcription 1)
- STAT3 (signal transducer and activator of transcription 3)
- STAT4 (signal transducer and activator of transcription 4)
- STAT5A (signal transducer and activator of transcription 5A)
- STAT5B (signal transducer and activator of transcription 5B)
- SUMO4 (small ubiquitin like modifier 4)
- TAP2 (transporter 2, ATP binding cassette subfamily B member)
- TLR3 (toll like receptor 3)
- TLR7 (toll like receptor 7)
- TNF (tumor necrosis factor)
- TNFAIP3 (TNF alpha induced protein 3)
- TNFRSF13C (TNF receptor superfamily member 13C)
- TNFSF13B (TNF superfamily member 13b)
- TP53 (tumor protein p53)
- TRAF6 (TNF receptor associated factor 6)
- TRBV20OR9-2 (T cell receptor beta variable 20/OR9-2 (non-functional))
- TRIM21 (tripartite motif containing 21)
- TYRO3 (TYRO3 protein tyrosine kinase)
- VEGFC (vascular endothelial growth factor C)
- WG (Wegener granulomatosis)
